PMC3924851 F2
Homo sapiens, Enrichr library PFOCR Pathways 2023

Study: PMC3924851
Set type: genes read from a pathway figure of a published paper
Resource: https://pfocr.wikipathways.org/

Genes (19):
ATG10, ATG12, ATG16L1, ATG3, ATG7, EIF4B, EIF4E, EIF4EBP1, IFNAR1, IFNAR2, IFNE, IFNK, IRF9, IRS1, IRS2, JAK1, RPS6, STAT1, STAT2
